anterior horn of lateral ventricle choroid plexus
Mus musculus, Alliance of Genome Resources curated wild-type expression

Identifier: EMAPA:18779
Parent terms: part of lateral ventricle choroid plexus; part of anterior horn of lateral ventricle
Aspect: anatomical structure

Genes expressed here (1):
- Wwox (WW domain-containing oxidoreductase): (TS25, immunohistochemistry) PMID:15026124
